PMC6113333-41598 2018 31192 MOESM11 ESM.xlsx-Sheet1-H1 NFIC NFIC
Homo sapiens, Enrichr library Rummagene transcription factors

Study: PMC6113333
Set type: gene sets mined from supplementary tables of open-access papers
Resource: https://rummagene.com/

Genes (1698):
SUGP1, PIGX, FAM86B1, SLC35B3, DNAAF3, COQ8A, SYDE1, DAGLA, SLC1A6, POLN, ARMC5, RBM44, H2BC13, COX6B2, PGP, FGF2, TRIM37, PCGF6, SHROOM4, DEDD, NOL11, ZNF444, EYA1, PHF13, HNRNPA2B1,
CHST3, ELOVL6, ZNF532, DNAH1, HES6, RPL35A, UNC119B, BDH2, SERTAD1, KLHL36, COX5B, SEMA3G, NDUFS2, GATB, PPP1R36, MEIS3, VN1R2, QKI, NCBP2L, FUBP3, TMEM109, SBK2, SEC22B, ACSS2, ASB8,
USP25, RBBP9, CCNYL3, USO1, CD1D, PLA2G6, ZNF506, IFNAR1, DTYMK, PRDM11, PCCA, TCP10L, SUDS3, POLR2J2, DDN, THBS2, MDP1, SOD2, RSAD1, SNRPC, FOXC2, ENPEP, SFT2D1, PRKAB1, ZCCHC8,
PRKACA, D2HGDH, PCDH11Y, EMC8, POLR2J, PALM3, MED15, GRK5, MLYCD, SH2D2A, NLRP7, CDK5RAP2, CYP2E1, EIF3L, PIGU, ANTKMT, OVOL2, ABCA5, NUTM2F, USP10, DRC2, LGALS1, TMEM86B, ZNF524, ISG20L2,
CTDSPL2, GRP, UFC1, WDR89, MELTF, CPSF7, CPA1, MTHFSD, TMEM132A, YJU2B, CASZ1, SAMD4A, PRPH, TNFRSF19, IKBIP, RABGGTA, RHOJ, CMTR1, ANKRD35, ERI3, TEKT2, ATP13A1, SYT7, CCDC180, HOMEZ,
PRKCA, CALU, BDH1, KLRG2, NUTM2E, CDC42EP1, ACTR1B, MSC, SMIM17, PAXBP1, RRBP1, AJUBA, WDR53, TSLIG3B, PER2, PSMB5, ANKRD13A, ERFE, ZNF490, PRXL2C, BEND3, RASL11B, COPG2, GTF2H2C_2, FBXO42,
QRFPR, EME1, RBM10, NICN1, PAOX, DENND4A, PET117, SPON2, SOCS4, GCH1, TP73, SORBS3, PDE4DIP, LFNG, TAOK3, ARL3, ACSF2, GIPC1, TECR, USP46, SGSM2, ZNF429, RCHY1, NKX2-3, RNF181,
PRSS48, GTF2IRD2B, PI15, FAM178B, GPR83, KCNJ16, AMIGO2, BIN3, ILRUN, PSMD5, G3BP2, CREB1, FOXF1, MDM4, FEN1, RTL8A, MEGF9, ACIN1, COLEC11, NUTM2G, MNS1, SNX8, PRELID1, PHF8, HJV,
MKS1, MAEA, WFDC1, RHOA, F2, RUSC1, FGD1, RPS10, LMTK2, GNL3L, FUT4, PKNOX1, COPS8, TBP, SCPEP1, DLGAP5, AMOTL2, CUEDC1, ZFAND5, CDKN3, BRME1, TCTA, PLAC1, BCOR, ZNF880,
LNX1, ADPRS, BORCS7, KIRREL1, F11R, SENP5, DPH1, NT5C2, FOXL1, DDX55, AS3MT, NOL7, HAUS3, SAMSN1, C5, SERPINF1, BPTF, ISOC2, MAP1LC3B2, ATP5ME, ZNF665, ASNS, MRE11, RNF168, EIF4E,
MEST, ZNF595, PUS3, UNG, CCDC9, POPDC3, VAMP5, PPP1R12C, KCNB2, GP6, GPX1, SAMD5, UBE2H, ANKRD54, AMOTL1, CASTOR2, ZNF646, KDM5A, SEC11C, MEIS2, FAM53A, KIFC3, OAT, NISCH, NFE2L3,
INTS10, MAGED2, ITCH, PTGDR2, TXNIP, ATP13A3, FBXO15, ARMH1, ADCY6, PGA3, SPRN, PRKRIP1, CCNT1, SEMA3F, SUMO1, TXNDC5, SMAD7, HNF4G, KLHL21, PPOX, MRPL39, YY1, IDUA, TMC4, SRF,
RPS3A, CYCS, FGFR2, HSBP1, PSME2, ACSBG1, SLC7A2, BHLHA15, PEG3, GGT7, ANAPC16, ACAT2, TENM3, GGA1, ATP2C2, PRR7, CHD1, RFXAP, AHCYL1, NKX1-2, SH3BP1, DLL1, RNASET2, GREB1L, KANSL2,
DPYSL4, PRKAG1, UBE2S, YJEFN3, WDR24, TCHP, ZNF347, GIT2, COX8A, GALP, MXD3, ZNF628, SLC30A4, SMN2, PPP2R5E, PTRH1, CYB5A, ACADS, ADGRE5, RAB17, CNOT3, SPAG9, RPL23, ZNF184, RPLP0P6,
POLR2C, CREB3L2, PHF10, PCED1B, NAXE, PITX2, COG7, FIP1L1, FAM86B2, GRM7, EXOSC8, SPEN, HBP1, ARF3, CLK2, PLEKHG5, HUWE1, CDH13, DENR, SIRT5, RIMBP2, ASS1, SERBP1, SLC49A3, TKFC,
COX6A2, KIAA0586, FGF20, PTMA, NEDD8, UBE2D3, LUC7L3, TUBA1B, IDH3A, ROCK1, PARK7, POSTN, HPRT1, PKN1, PAN3, MSI2, ZNF718, CHRM2, ALG5, KPTN, CPNE5, CEP112, TTC9, RDH10, DSTN,
STRIP1, B3GLCT, TSPAN5, NUS1, CRABP2, TSHZ1, ADGRG5, KIAA0319L, ALDH1A1, SLC9B1, NUMBL, PITPNC1, CAMTA1, E2F3, RTL8C, ASPH, HYAL3, PCBP4, DUS4L, VIM, MRM2, ANKRD10, TAF1, ERMARD, NRN1,
POLR1A, BICD2, VEZF1, CISD2, KLF7, ITPKC, BMPR2, AMZ2, LMAN2, CTBP1, CEP295, MAML2, RYK, THAP3, RAPGEF3, SENP1, EIF2B1, NCDN, PCDH11X, OGT, SMN1, MED17, CEP104, METTL25B, FLT1,
RNF212B, HSPA2, KDM4D, ZBTB1, ZNF735, DHX34, TMEM53, RASA4B, KLHDC10, PABPN1, ACOT7, TOMM40L, OGFOD2, CCDC86, DDIT4, RFX1, TRPA1, CNIH1, SLC48A1, TTC23, ADH5, ITLN2, PLEKHM2, SRRM4, HEXIM2,
AP3B1, KCNH5, TSPYL2, SLC43A2, LGALS3, CHTF18, SMC1A, GSPT2, HACL2, PRDM1, ELFN1, MICALL1, TP53INP1, NDUFA3, PDCD2, TGFB1I1, SMG6, RAB26, MTUS1, TECPR1, RAD54B, TRIM72, EMC9, IL10RB, GARIN1B,
BLOC1S5, TAF1L, DYNLL2, USP21, SIRAL1, PDLIM2, KRABD5, GATAD2A, GABPA, SMAD2, MSTO1, STK38, ARFGAP2, SNX10, FOXRED1, ALPK2, SASH1, IQGAP3, DLG1, CPSF4, TSR2, RTN4RL1, SDHC, PPM1M, PNKD,
CACNG4, EEF2KMT, PEAR1, ZIC5, GLYCTK, CFAP418, PCSK2, ARHGEF19, PSMB1, PDGFRA, CENPE, RPL28, MLPH, CCNYL1, AKAP5, UVSSA, CFI, DCAF15, NAT14, NPAS1, AFDN, KNDC1, LMBR1L, FYTTD1, GGA2,
ABHD17B, CCNA2, RTN4IP1, INTS8, STK32C, IFRD2, COX15, SPPL3, TMEM216, ZC3HAV1, DFFB, LPP, ZYG11B, CDKN1A, PARP3, ZNF865, HESX1, TMEM70, MRPL27, GMIP, TMEM258, PABIR2, PIGG, SMIM1, RAD51C,
CHODL, PDGFRL, KDM5C, URB1, CEP41, USP39, RPL29, EVL, ZNF322, RAMP1, FZD7, ARHGEF3, SH3D19, KIAA0040, BICDL1, MALT1, E4F1, ZNF580, LRRC47, NSUN7, TIRAP, TRIM24, CDC42BPA, H2AC4, TAF11,
TMEM129, MGMT, BMP6, PRTG, IREB2, GAK, FBLL1, GCN1, ERG, NRIP1, ZNF471, TPRG1L, WDFY2, MTTP, EIF2B3, ETV5, FADS1, PBX4, CPT2, GPR173, EPS8L1, TMEM175, FAIM2, TCTN2, CACNG8,
CACYBP, THAP4, GLIS1, PNMA8B, SYNE2, RTL8B, CDKL2, ACTR6, ZNF394, IRF2, HYLS1, TCP1, PSEN2, NUDT11, TP53INP2, FGFRL1, MEIS3P1, MEGF6, MYRF, CCDC184, TMEM248, CNOT7, RPUSD4, AGO3, MAP1LC3B,
PITPNA, SLC38A1, ETV3, KIRREL3, NCR1, PAFAH1B1, NME2P1, NAIP, PRSS8, TRIOBP, TUBGCP2, RASL11A, GAS2L3, RND1, ZNF708, ARHGEF16, SBSPON, FBLIM1, NEDD4L, AKAP1, WNK3, HAGHL, KCNA4, ZNF582, RFX7,
TMEM150A, WDR82, OCLN, CUBN, SERTAD3, TRAPPC12, DZANK1, SCP2, ARHGAP35, ZNF679, BAG3, RPUSD1, FBXO34, MAGOH, IPPK, IQSEC2, ITGAM, GDA, MACROD1, MTMR4, ITLN1, SCAMP1, PIK3C2B, CCAR2, CXADR,
DNAJC24, CARS2, CCDC92, CBS, INPP5F, UBE2W, UCHL1, NT5DC2, SLC24A1, PRKCB, ZDHHC7, TDRD7, TTYH1, ATP6V0A4, CHIC2, CCDC82, STRN4, KCNC4, TRO, ZFP28, FAM76B, BBC3, ZFHX2, NOL9, NUDT3,
DGKI, MLST8, ADGRL2, DNAJC11, TEX264, TRAF1, OSGIN2, PRKN, FSBP, LRCH3, UQCRHL, CUTC, CRISPLD2, CLVS1, NDUFB7, MYLK, SORD, PPM1H, CEP43, ASH1L, WDR27, TNS3, GTF2H3, ARSG, DEUP1,
MPPED2, EGR3, AP2S1, CDYL, RPP40, MAP3K9, SLC26A1, HACD3, LRP4, KDM4E, DAB2IP, BAP1, CZIB, HEPHL1, FGFR3, TRAPPC3, DNAJB12, POLR3F, SKA2, SLC1A5, HACE1, GMFB, USP12, FMNL1, MBTD1,
ZC3HC1, COL2A1, HDGF, CMTM5, CLSPN, CYP3A5, ATE1, RIPK2, DNAJA4, ASAH1, GOT1, WRAP73, NDUFB11, RPS8, SMIM26, COL4A2, MAU2, TSSK6, RBM6, GGACT, RGMB, WNT10B, HSPH1, DGKE, CALB1,
CCDC78, U2AF2, NECAP2, LRRC27, ZMYM3, CILP2, NGDN, JMJD8, NECAB2, COPS7B, IDH1, TMEM132D, GSE1, PEX2, PKIA, SLC8A2, LRP8, ANXA5, CCDC136, TOB1, MBOAT1, STAU2, SOX10, DAG1, ATP5MF,
NAT2, CHP2, NUTM2A, BRAT1, PDCD1, TAB3, CGRRF1, SHKBP1, RASA4, PANX1, BCL6, CHST1, METAP1, ZBTB48, PSMA3, TIMM21, CEMIP2, TNFRSF25, NDUFAB1, SMCO4, EYA4, PDE6D, XYLT2, NCBP2AS2, POLR3C,
NUTM2D, VIPR1, RPL17, CDC14C, PANK3, LRRC10B, STXBP1, STUM, LEKR1, TAF1C, PLA2G12A, ELOC, POPDC1, INA, LIX1L, TUBA1A, FITM1, ATG5, ARAF, SUPT4H1, ZNF740, LNX2, SLC25A28, MYADM, SCYL2,
MEDAG, MAP1LC3A, PRPF8, PPP3CC, AQP5, DOK6, XIAP, SFXN2, SLC25A44, PRDM16, PRCC, SYT5, CUX1, RIPK1, INAFM1, IL11, DMTN, OR10AD1, DDX39A, IMMP1L, DDX25, CTSL, LASP1, ZKSCAN5, IL27RA,
ATG4B, DMAP1, SCFD2, LMLN, CDKAL1, IGF1R, ABCA3, YY1AP1, ST8SIA4, SPATA20, PKLR, FKRP, MTHFD1, SYNJ1, INTS14, ZNF787, NBN, RPA1, NDUFA13, STUB1, POLR3D, USP30, RDH13, GLTP, SBK3,
TLCD2, NCBP2, ADH4, ZFYVE28, ZNF90, FDPS, ASB1, GADD45A, TACC2, KPNA2, WIPI1, MICU1, KCNA3, LTBP4, ZNF493, ELP4, TMPO, SLC15A3, COX4I1, SERTM1, BAIAP2L2, PWWP2B, SCARF2, ZNF600, NETO1,
EEF1E1, KAT6B, SLC7A8, NKAIN1, DYM, FUOM, METTL21A, NUTM2B, ZC2HC1A, SMOC2, FBXW2, PPP1R15B, HIVEP2, KANTR, MCUB, FHIP1A, SPDEF, JADE3, NONO, ABHD14B, CACNA1G, ARID4A, PITPNM2, ZSWIM4, SNRNP48,
JAM2, LAMTOR3, STXBP5, DYNLRB1, HSF2BP, SSR1, CASKIN1, FZD5, ZC3HAV1L, METRN, KNTC1, TMEM209, CCDC102A, VN1R3, SHF, NSMCE4A, MANBA, RGS14, ERRFI1, ATP6V1F, APBB2, GATM, ALX3, KIAA1549, SDHAF2,
OSBPL3, MIS18A, SPRED1, ANGPTL2, AMT, PLK1, PRPF19, RRP9, SCAF11, SEMA4A, EXOSC9, KLHL30, ALKBH2, RPL7, FAM20A, FBXO31, MAGED1, P2RX4, SCML4, CCDC106, ZNF667, TRPC4, PHYHIP, CCNYL2, EPN1,
SOCS6, RREB1, IFNAR2, TMEM132C, ING1, RRP1B, MTIF3, FAM120C, LAPTM5, DYNLT2, EPHA2, ARL6IP4, ADGRL1, FLT3, SLC38A3, CIAO3, BLOC1S6, GOLM2, ZSCAN5A, GTF2H2, MICU3, PRKCG, GCAT, MTMR7, TIAL1,
MRI1, MSR1, CACNG6, PODN, RILPL2, TBC1D22B, KMT5C, AGO1, CCNE2, ANXA1, CCNA1, TSR1, SPOCK2, ZNF486, MPC1, SEC23IP, CDC14B, SLC28A2, RILP, SLC25A34, TACC3, PRX, OSCAR, PROK1, MAPK1IP1L,
DPY19L4, LAMTOR5, BTBD19, PYCARD, TUSC3, JPH4, SBNO1, NIT1, CIAPIN1, NKX6-2, DCTN5, PPP2R2D, NOL12, RAB35, SNX5, PSMB2, MBOAT7, RAB20, CALM3, EIF3J, PCP4L1, RPS17, TMEM190, NACC1, UBE2F,
SNRPA, TCERG1L, SCARF1, ARHGEF11, DNAJB14, ALAS1, TRPC4AP, HSD17B10, REEP4, THOC2, KIF2C, B4GALT3, PIKFYVE, CD83, PTH2R, BIRC8, ATP5PF, PLEKHF2, TEX9, ZSCAN5DP, TUBA1C, ATP6V0A2, RAB24, LHFPL2, APPL1,
ANKRD40, DACT1, RIOK1, ADAMTS17, TNNI3, ITPKB, NUDT18, ITGB1BP2, B2M, NTRK1, GLT1D1, BLVRB, H2AC8, ST3GAL4, PCNX1, CACNA1A, MRPL24, HCN3, KCNJ2, SUPT20H, NOL8, ABCB9, GRK6, EARS2, TINAGL1,
SACS, USP31, CRABP1, DYNLT2B, HAUS4, BLTP3B, SDHAF3, AIG1, CCBE1, PHF7, RAP1GDS1, SCLY, RUBCN, PDSS2, ANKS1B, PTGR3, SNAP29, PPP6R1, AKT2, TRDMT1, DAP3, SMIM10L1, MYCBPAP, PFDN2, MED6,
VPS37B, DTD1, TNNT1, MNT, RPS7, COQ9, CHST15, H1-0, IL7, TSSK4, SLC9B2, PRSS16, PIK3R1, TSC2, SMYD4, SYN1, KMT2D, DUSP7, MAP3K14, EEF1AKMT2, ZC3H4, SLC25A3, SH2D4A, SLC22A17, MGME1,
MLEC, RANBP9, BFSP1, SYT13, MAP7D1, FAHD2A, FUS, DCPS, MEIS3P2, KCP, TRPC3, DUOX1, CRK, MRPS14, FMC1-LUC7L2, SERINC2, SAE1, TASOR, USF1, CDON, ZCCHC17, CWC15, SAMD1, SEC24B, ESPN,
TMC1, HSPA13, PABIR3, TFPT, GDAP1, CPLANE2, NDUFAF6, H2AZ1, PACRG, NR0B1, GRIA3, WDR11, ST3GAL5, PTCD1, FGF17, MRPS23, PGA4, PSME1, ECHS1, MAFF, LUC7L2, GSDME, SESN3, HELZ, ZNF511,
BCAN, CRYGD, RPS6KA2, WNT1, NAA40, MCUR1, CDH24, SLC38A4, HDAC7, MMP16, PCGF3, RALGPS1, CRISPLD1, RPL21, IL1RAPL1, ADAM8, SRSF1, U2AF1, LRRFIP1, KIAA0513, PCK2, NEDD4, CELSR3, RUSF1, PDZK1P1,
LYRM4, CFAP298, POLR2F, TRIM25, ZNF722, PRKAR1A, BCL2L2, SRSF8, BTC, FARS2, TOR2A, POLR3GL, BLTP1, SEC23B, CNNM1, ADI1, OTUB1, CSTPP1, ZNF117, CCDC62, CDC42EP5, H2BC11, ABT1, RAB4B, ARHGAP30,
PDXP, RNF182, YWHAE, ENTREP3, IFT54, NCOA6, CACNB3, UQCRH, APOA2, MYH6, OVCA2, RBM11, PI4KA, APEX2, COQ8B, ZNF655, H2AC12, SRPRA, EFS, UBFD1, GTF3A, BBS12, TMBIM1, SOBP, TMEM238,
TNNC1, TSTD1, UBXN7, C1QL4, ITGB7, CEP57, CNDP2, KDM4F, GPATCH4, RHEBL1, NQO2, UPP1, PDE6B, ZBTB7C, SNRNP35, SPG11, ZNF726, IL17RD, ILKAP, SDC3, DSP, BMP4, PRKAR2B, CBLN2, MTRES1,
RNF115, NPM2, BRINP1, ING5, RAB11A, SNRNP40, BUD31, COL6A3, ANKRD49, RSPH3, JRKL, CBX3, CRTC3, CENPP, EGF, POC1A, TRAF7, ZSCAN5C, TRMT1, METTL16, NSD2, APAF1, CRYAA, KAT8, ZNF784,
INPP5K, UTS2, EGLN2, ZSCAN25, LENG8, PLK3, BBS7, FMC1, FBXL16, COTL1, LETM1, ABHD14A, NUDT10, ENDOD1, ADAMTS4, RNF43, TAF1D, LGALS2, TACR3, SZRD1, CLYBL, CNNM2, EIF3B, ADAM21, GRM2,
CACNG7, ADGRG1, CCDC66, RPLP0, GAR1, PARM1, VPS37C, ECHDC2, LHPP, PICK1, BLTP3A, PFKM, AKR1D1, EEIG1, FBXO45, TYW1B, RSRC2, RBM5, ZNF407, TRA2B, CTSV, FAM53B, IP6K2, RILPL1, LMAN1,
FZD10, WDR81, GMPR2, BRSK1, TMED2, UTP18, TFAP2E, CIB2, AHSP, FAM174A, TIMP1, FAT3, NLRP12, MAD1L1, JAKMIP3, CLEC2L, GON4L, VKORC1, NELFA, RBM15, ESRP1, ZCCHC14, CFAP126, RNASEH1, RNPS1,
RNF212, MYO1C, SKIC8, TRMT10A, GNAI2, F13A1, DDI2, RASGRP1, CUL9, PUM1, TMEM138, TWF2, TNPO3, DACT2, VIRMA, MTMR2, VWCE, SVOPL, SRSF3, IL25, UNC93A, JPH1, LRRC59, NME1, ACY1,
PEBP1, ZNF668, MAP2K6, PACSIN1, PLEKHM3, ZFHX4, FAM120B, CCDC71L, ASF1B, ZNF579, CASP6, TMEM106C, MRPL18, MBTPS1, TRIM8, SLC15A4, DGKQ, NLRP2, MEF2A, GTF2H2C, PIAS3, TNFRSF9, TBC1D2B, EBF3, TRPM3,
WBP1L, CSAD, PCM1, PTGER1, RNF8, RTTN, BRI3, LPAR2, PIWIL2, LRRC28, ADAM20, HSDL1, FHIP2B, KLHDC9, SH2B2, BCKDK, POLR2J3, DNAJB1, DOK4, RGS10, ZYG11A, GINS2, SBDS, LIN28B, HUS1,
KATNB1, POLR1D, PGA5, EVA1C, BMPER, WTAP, HIP1R, FIZ1, GSX2, QRSL1, CCDC77, NRROS, COL8A2, VSTM5, KLHL22, SEMA3B, FAHD2B, CC2D1A, MYH7, MCMBP, RPAP3, ZNF728, THTPA, PKD1, SLC34A1,
SGPP1, ALAS2, PRPF31, TBC1D14, BNIP3, WDHD1, IER2, PHF19, NCAM2, CTIF, SYNM, ZIC2, ZNF267, MTG1, HS3ST2, KMT5A, FKBP11, SMAD9, ARL14EP, TGM1, EPN3, DACT3, HSPBP1, DECR1, PDZK1,
SLC36A4, DDB1, RGN, UTF1, IRS2, CHST12, HNF1A, MEIS1, NES, IQGAP1, ZNF160, NRL, XPO7, GSS, ASB14, TYW1, SLC16A4, AGO4, TIMM9, ECI1, LYL1, TSPOAP1, PALB2, DDX23, ZDHHC2,
MOSPD1, SERPINF2, RABGAP1L, TSEN34, SLC38A2, NME1-NME2, NAXD, PYGO1, CASTOR3P, BOK, RNF220, TMEM160, HYAL1, PREP, ZNF583, INPP5A, LMF1, ATOH8, CKAP5, ZNF732, SLBP, RIBC1, MXD4, PPM1E, COL4A1,
ZSCAN5B, TERF1, PSD3, PAK2, SLC30A5, CIT, TAC1, C5AR1, PTN, SOX11, NCKIPSD, PARP1, NME2, ASPNAT, VAMP8, FLNC, AP1G2, SGCG, FADS2, COIL, CA10, MPZ, MPHOSPH9, NUDT1, NAT1,
ADGRE2, TLE1, KIAA0232, PRKD2, ZNF641, CPXM2, NPPC, GTF2IRD2, SCAMP3, SRR, IRF8, TROAP, ENTPD7, PSMD12, BMP1, TAS1R1, TINF2, CDX2, VPS37A, SLC39A14, CEP19, FABP3, COG5, EIPR1, UBN2,
MTRFR, DCAF11, LIN9, LYSMD4, PLD3, MIPEP, ZNF716, LENG9, NOP58, NUDT6, RPS9, LENG1, ABCA8, MEAK7, TADA2B, GLRX3, URAD, BAIAP2L1, ASCC1, NSD1, BTG3, SPTBN4, DBN1
